Organism: Homo sapiens
Source: miEAA, GO Annotations indirect mature

microRNAs (36):
hsa-miR-633, hsa-miR-675-5p, hsa-miR-422a, hsa-miR-130a-3p, hsa-miR-4753-3p, hsa-miR-29b-1-5p, hsa-miR-335-5p, hsa-miR-6833-3p, hsa-miR-148a-5p, hsa-miR-4303, hsa-miR-211-5p, hsa-miR-21-5p, hsa-miR-29b-3p, hsa-miR-4768-5p, hsa-miR-6809-3p, hsa-miR-590-5p, hsa-miR-744-5p, hsa-miR-130b-5p, hsa-miR-144-3p, hsa-miR-19b-3p, hsa-miR-106a-5p, hsa-miR-122-5p, hsa-miR-324-3p, hsa-miR-17-5p, hsa-miR-93-5p,
hsa-miR-146a-5p, hsa-miR-26b-5p, hsa-miR-15b-5p, hsa-miR-574-3p, hsa-miR-6873-3p, hsa-miR-663a, hsa-miR-7110-3p, hsa-miR-6817-3p, hsa-miR-185-5p, hsa-miR-24-3p, hsa-miR-4762-3p

microRNA set: negative regulation of extracellular matrix disassembly (GO:0010716)
